Phenotype: resistance to chemicals: decreased (7-aminocholesterol)
Species: Saccharomyces cerevisiae S288C
Database: Saccharomyces Genome Database phenotype annotations
Parent terms: is a resistance to chemicals: decreased

Genes whose perturbation gives this phenotype (1):
- RTA1 (Rta1p): null, classical genetics PMID:8660468
